Organism: Bos taurus
Source: Gene Ontology annotations
Aspect: cellular component
Evidence codes: IBA biological aspect of ancestor; IEA electronic annotation

Genes annotated directly (2):
- EXD1 (exonuclease 3'-5' domain containing 1): part of, IBA; IEA
- PIWIL2 (piwi like RNA-mediated gene silencing 2): part of, IEA

GO term: PET complex
A protein complex that is composed of at least EXD1, TDRD12 and some PIWI protein. The complex is required for MILI slicing-triggered biogenesis and loading of MIWI2 piRNAs.
Identifier: GO:1990923
Parent terms: is a protein-containing complex
